Lymphoma, B-Cell, Marginal Zone
Homo sapiens, Harmonizome dataset HuGE Navigator Gene-Phenotype Associations

Set type: phenotype
Association: gene-phenotype associations by automated GWAS curation
Measurement: genetic association by text-mining

Genes (15):
- BRAF (B-Raf proto-oncogene, serine/threonine kinase)
- CD14 (CD14 molecule)
- HRAS (HRas proto-oncogene, GTPase)
- IL10 (interleukin 10)
- KRAS (KRas proto-oncogene, GTPase)
- MALT1 (MALT1 paracaspase)
- MYC (MYC proto-oncogene, bHLH transcription factor)
- NOD2 (nucleotide binding oligomerization domain containing 2)
- NOTCH1 (notch receptor 1)
- NOTCH2 (notch receptor 2)
- NRAS (NRAS proto-oncogene, GTPase)
- TLR4 (toll like receptor 4)
- TNF (tumor necrosis factor)
- TNFAIP3 (TNF alpha induced protein 3)
- TP53 (tumor protein p53)
